Organism: Homo sapiens
Source: Rat Genome Database disease ontology annotations
Evidence codes: EXP inferred from experiment; IAGP association of genotype and phenotype

Genes annotated directly (12):
- SCN5A (sodium voltage-gated channel alpha subunit 5): IAGP from ClinVar PMID:11901046; IAGP from ClinVar PMID:18708744
- PLEC (plectin): IAGP from ClinVar PMID:25741868
- HSD17B10 (hydroxysteroid 17-beta dehydrogenase 10): IAGP from ClinVar PMID:25741868
- FLVCR1 (FLVCR choline and heme transporter 1): IAGP from ClinVar PMID:25741868
- HMBS (hydroxymethylbilane synthase): IAGP from ClinVar PMID:11013452
- ZMIZ2 (zinc finger MIZ-type containing 2): IAGP from ClinVar
- MPV17 (mitochondrial inner membrane protein MPV17): IAGP from ClinVar PMID:23714749
- TRPM7 (transient receptor potential cation channel subfamily M member 7): EXP from CTD PMID:30770447
- GPD1L (glycerol-3-phosphate dehydrogenase 1 like): IAGP from ClinVar PMID:11839626
- MYL2 (myosin light chain 2): IAGP from ClinVar PMID:11748309
- ARX (aristaless related homeobox): IAGP from ClinVar PMID:25741868
- SMN1 (survival of motor neuron 1, telomeric): EXP from CTD PMID:27111068

Further genes annotated to more specific terms (31):
- TCF4 (transcription factor 4)
- GABRB3 (gamma-aminobutyric acid type A receptor subunit beta3)
- SCN4B (sodium voltage-gated channel beta subunit 4)
- KCNJ2 (potassium inwardly rectifying channel subfamily J member 2)
- ALG13 (ALG13 UDP-N-acetylglucosaminyltransferase subunit)
- CHRNB2 (cholinergic receptor nicotinic beta 2 subunit)
- VHL (von Hippel-Lindau tumor suppressor)
- KCNH2 (potassium voltage-gated channel subfamily H member 2)
- SCN8A (sodium voltage-gated channel alpha subunit 8)
- SLC6A4 (solute carrier family 6 member 4)
- CACNA1A (calcium voltage-gated channel subunit alpha1 A)
- MT-TL1 (mitochondrially encoded tRNA leucine 1 (UUA/G))
- SCN1B (sodium voltage-gated channel beta subunit 1)
- SNTA1 (syntrophin alpha 1)
- MT-ND1 (mitochondrially encoded NADH dehydrogenase 1)
- KCNQ1 (potassium voltage-gated channel subfamily Q member 1)
- TSPYL1 (TSPY like 1)
- CHRNA7 (cholinergic receptor nicotinic alpha 7 subunit)
- PDHA1 (pyruvate dehydrogenase E1 subunit alpha 1)
- FLNC (filamin C)
- SCN1A (sodium voltage-gated channel alpha subunit 1)
- LOC110121269
- MYBPC3 (myosin binding protein C3)
- DYRK1A (dual specificity tyrosine phosphorylation regulated kinase 1A)
- SCN4A (sodium voltage-gated channel alpha subunit 4)
- KCNE1 (potassium voltage-gated channel subfamily E regulatory subunit 1)
- TNNI3 (troponin I3, cardiac type)
- AKAP10 (A-kinase anchoring protein 10)
- DEPDC5 (DEP domain containing 5, GATOR1 subcomplex subunit)
- CALM2 (calmodulin 2)
- VEGFA (vascular endothelial growth factor A)

Disease: Infant Death
The death of a live-born INFANT within its first year of life.
Identifier: DOID:9006030
Synonyms: DEATH IN INFANCY; Infant Deaths
Parent terms: is a Death
Child terms with annotated genes: sudden infant death syndrome (32)
